Organism: Xenopus laevis
Source: Alliance of Genome Resources disease annotations
Evidence codes: IEA electronic annotation

Associated genes (25):
- apoa4.L (apolipoprotein A4 L homeolog): marker via orthology, IEA based on APOA4 (Hsa)
- apoa4.S (apolipoprotein A4 S homeolog): marker via orthology, IEA based on APOA4 (Hsa)
- bdnf.L (brain-derived neurotrophic factor L homeolog): marker via orthology, IEA based on BDNF (Hsa)
- bdnf.S (brain-derived neurotrophic factor S homeolog): marker via orthology, IEA based on BDNF (Hsa)
- capn5.L (calpain 5 L homeolog): implicated via orthology, IEA based on CAPN5 (Hsa)
- capn5.S (calpain 5 S homeolog): implicated via orthology, IEA based on CAPN5 (Hsa)
- cat.2.L (catalase, gene 2 L homeolog): marker via orthology, IEA based on CAT (Hsa)
- cat.2.S (catalase, gene 2 S homeolog): marker via orthology, IEA based on CAT (Hsa)
- cat.3.L (catalase, gene 3 L homeolog): marker via orthology, IEA based on CAT (Hsa)
- cat.3.S (catalase, gene 3 S homeolog): marker via orthology, IEA based on CAT (Hsa)
- cat.L (catalase, gene 1 L homeolog): marker via orthology, IEA based on CAT (Hsa)
- edn1.L (endothelin 1 L homeolog): marker via orthology, IEA based on EDN1 (Hsa)
- edn1.S (endothelin 1 S homeolog): marker via orthology, IEA based on EDN1 (Hsa)
- fgf2.L (fibroblast growth factor 2 L homeolog): marker via orthology, IEA based on FGF2 (Hsa)
- fgf2.S (fibroblast growth factor 2 S homeolog): marker via orthology, IEA based on FGF2 (Hsa)
- hgf.L (hepatocyte growth factor L homeolog): marker via orthology, IEA based on HGF (Hsa)
- hgf.S (hepatocyte growth factor S homeolog): marker via orthology, IEA based on HGF (Hsa)
- il6.L (interleukin 6 L homeolog): marker via orthology, IEA based on IL6 (Hsa)
- il6.S (interleukin 6 S homeolog): marker via orthology, IEA based on IL6 (Hsa)
- kng1.L (kininogen 1 L homeolog): marker via orthology, IEA based on KNG1 (Hsa)
- kng1.S (kininogen 1 S homeolog): marker via orthology, IEA based on KNG1 (Hsa)
- lrp5.L (LDL receptor related protein 5 L homeolog): implicated via orthology, IEA based on LRP5 (Hsa)
- lta.L (lymphotoxin alpha L homeolog): implicated via orthology, IEA based on LTA (Hsa)
- lta.S (lymphotoxin alpha S homeolog): implicated via orthology, IEA based on LTA (Hsa)
- serpinf1.L (serpin peptidase inhibitor, clade F (alpha-2 antiplasmin, pigment epithelium derived factor), member 1 L homeolog): marker via orthology, IEA based on SERPINF1 (Hsa)

Disease: neovascular inflammatory vitreoretinopathy
A retinal and vitreous disease characterized by ocular inflammation, vascular dropout, large spots of hyperpigmentation, neovascularization of the peripheral and posterior retina, vitreous hemorrhage, and retinal detachment that has material basis in heterozygous mutation in the CAPN5 gene on chromosome 11q13.5.
Identifier: DOID:9719
Synonyms: ADNIV; CAPN5-RELATED CONDITION; neovascular inflammatory vitreoretinopathies; neovascular inflammatory vitreoretinopathy, autosomal dominant; proliferative vitreoretinopathies; proliferative vitreoretinopathy
Parent terms: is a retinal disease; is a vitreous disease
